Disease: Abnormality of the urinary system
Species: Homo sapiens
Database: DisGeNET, all sources
UMLS: C4021821
Class: Disease or Syndrome

Score 0.3 or more (2):
TRRAP ZMIZ1

Score 0.1 to 0.3 (33):
- AGT (angiotensinogen)
- AGTR1 (angiotensin II receptor type 1)
- CDKN1B (cyclin dependent kinase inhibitor 1B)
- CYP11B1 (cytochrome P450 family 11 subfamily B member 1)
- ACE (angiotensin I converting enzyme)
- B4GALNT1 (beta-1,4-N-acetyl-galactosaminyltransferase 1)
- GATA1 (GATA binding protein 1)
- GLB1 (galactosidase beta 1)
- HGD (homogentisate 1,2-dioxygenase)
- LMNB1 (lamin B1)
- REN (renin)
- RPL5 (ribosomal protein L5)
- RPL11 (ribosomal protein L11)
- RPL15 (ribosomal protein L15)
- RPL18 (ribosomal protein L18)
- RPL26 (ribosomal protein L26)
- RPL27 (ribosomal protein L27)
- RPL35A (ribosomal protein L35a)
- RPS7 (ribosomal protein S7)
- RPS10 (ribosomal protein S10)
- RPS15A (ribosomal protein S15a)
- RPS17 (ribosomal protein S17)
- RPS19 (ribosomal protein S19)
- RPS24 (ribosomal protein S24)
- RPS26 (ribosomal protein S26)
- RPS27 (ribosomal protein S27)
- RPS28 (ribosomal protein S28)
- RPS29 (ribosomal protein S29)
- CYP7B1 (cytochrome P450 family 7 subfamily B member 1)
- RPL35 (ribosomal protein L35)
- RPGRIP1L (RPGRIP1 like)
- ADA2 (adenosine deaminase 2)
- TSR2 (TSR2 ribosome maturation factor)

Score below 0.1, mostly text-mined (15):
VUR, EMX2, FGFR2, NR3C2, NFIA, PAX2, RAG1, ROBO2, SCNN1G, UMOD, VEGFA, WFS1, TBX18, DERL2, NSD1
